GO term: metanephric nephron tubule development
Species: Gallus gallus
Database: Gene Ontology annotations
Description: The progression of a metanephric nephron tubule over time, from its initial formation to the mature structure. A metanephric nephron tubule is an epithelial tube that is part of the metanephric nephron, the functional part of the metanephros.
Identifier: GO:0072234
Parent terms: is a nephron tubule development; is a metanephric tubule development; is a metanephric nephron epithelium development
Child terms with annotated genes: metanephric distal convoluted tubule development (1); metanephric proximal convoluted tubule development (1); metanephric proximal straight tubule development (1); metanephric thick ascending limb development (1); metanephric distal tubule development (2); metanephric loop of Henle development (2); metanephric proximal tubule development (2); metanephric nephron tubule morphogenesis (3)
Aspect: biological process
Evidence codes: IEA electronic annotation

Genes annotated directly (1):
- OSR1 (odd-skipped related transciption factor 1): involved in, IEA

Further genes annotated to more specific terms (5):
PKD1 AQP1 LGR4 HES1 POU3F3
